GO term: recognition of apoptotic cell
Species: Gallus gallus
Database: Gene Ontology annotations
Description: The process in which a cell interprets signals (in the form of specific proteins and lipids) on the surface of a dying cell which it will engulf and remove by phagocytosis.
Identifier: GO:0043654
Synonyms: detection of apoptotic cell; detection of apoptotic cell corpse; detection of cell corpse; recognition of apoptotic cell corpse; recognition of cell corpse
Parent terms: is a phagocytosis, recognition; part of apoptotic cell clearance
Aspect: biological process
Evidence codes: IBA biological aspect of ancestor; IEA electronic annotation

Genes annotated directly (1):
- SCARB1 (scavenger receptor class B member 1): involved in, IBA; IEA
